Organism: Homo sapiens
Source: Human Reference Atlas ASCT+B tables
Organ: blood pelvis
References: https://doi.org/10.1038/s41467-019-12464-3

Gene markers (6):
FCER2 MS4A1 IGHM CD40 CD19 PAX5

Protein markers (8):
CD10-, CD24+/lo, CD38+/lo, CD21+, CD20+, CD19+, CD27-, IgD+

Cell type: naive B cell, blood pelvis
Located in: Blood
